Gene list: nucleosome binding
Species: Homo sapiens
Database: Harmonizome dataset GO Molecular Function Annotations 2023
Description: Interacting selectively and non-covalently with a nucleosome, a complex comprised of DNA wound around a multisubunit core and associated proteins, which forms the primary packing unit of DNA into higher order structures. (Gene Ontology, GO_0031491)
Link: http://amigo.geneontology.org/amigo/term/GO:0031491
Set type: molecular function
Association: gene-molecular function associations from curated gene annotations
Measurement: association by literature curation

Genes (63):
- MBD3 (methyl-CpG binding domain protein 3)
- H1-10 (H1.10 linker histone)
- MACROH2A1 (macroH2A.1 histone)
- SUPT6H (SPT6 homolog, histone chaperone and transcription elongation factor)
- GLYR1 (glyoxylate reductase 1 homolog)
- H2AZ1 (H2A.Z variant histone 1)
- HMGA2 (high mobility group AT-hook 2)
- CABIN1 (calcineurin binding protein 1)
- CHD4 (chromodomain helicase DNA binding protein 4)
- SMARCA4 (SWI/SNF related BAF chromatin remodeling complex subunit ATPase 4)
- CGAS (cyclic GMP-AMP synthase)
- SAP30L (SAP30 like)
- ARID1A (AT-rich interaction domain 1A)
- CHD1L (chromodomain helicase DNA binding protein 1 like)
- ACTL6A (actin like 6A)
- NAP1L4 (nucleosome assembly protein 1 like 4)
- H3-3A (H3.3 histone A)
- SMARCC1 (SWI/SNF related BAF chromatin remodeling complex subunit C1)
- HNRNPC (heterogeneous nuclear ribonucleoprotein C)
- RBBP4 (RB binding protein 4, chromatin remodeling factor)
- GATAD2B (GATA zinc finger domain containing 2B)
- RNF168 (ring finger protein 168)
- SMARCD2 (SWI/SNF related BAF chromatin remodeling complex subunit D2)
- H1-7 (H1.7 linker histone)
- SSRP1 (structure specific recognition protein 1)
- MLLT6 (MLLT6, PHD finger containing)
- H3-5 (H3.5 histone)
- EED (embryonic ectoderm development)
- PARP1 (poly(ADP-ribose) polymerase 1)
- ACTB (actin beta)
- MBD2 (methyl-CpG binding domain protein 2)
- H1-1 (H1.1 linker histone, cluster member)
- MTA2 (metastasis associated 1 family member 2)
- PARP2 (poly(ADP-ribose) polymerase 2)
- ZNHIT1 (zinc finger HIT-type containing 1)
- HP1BP3 (heterochromatin protein 1 binding protein 3)
- DNTTIP1 (deoxynucleotidyltransferase terminal interacting protein 1)
- PWWP3A (PWWP domain containing 3A, DNA repair factor)
- H1-4 (H1.4 linker histone, cluster member)
- RCC1 (regulator of chromosome condensation 1)
- RNF169 (ring finger protein 169)
- SMARCB1 (SWI/SNF related BAF chromatin remodeling complex subunit B1)
- NOC2L (NOC2 like nucleolar associated transcriptional repressor)
- SUPT16H (SPT16 homolog, facilitates chromatin remodeling subunit)
- H1-8 (H1.8 linker histone)
- H1-3 (H1.3 linker histone, cluster member)
- H1-6 (H1.6 linker histone, cluster member)
- H1-0 (H1.0 linker histone)
- H1-9P (H1.9 linker histone, pseudogene)
- HIRA (histone cell cycle regulator)
- H3Y1 (H3.Y histone 1)
- L3MBTL1 (L3MBTL histone methyl-lysine binding protein 1)
- HDAC1 (histone deacetylase 1)
- MLLT10 (MLLT10 histone lysine methyltransferase DOT1L cofactor)
- SMARCC2 (SWI/SNF related BAF chromatin remodeling complex subunit C2)
- SMARCE1 (SWI/SNF related BAF chromatin remodeling complex subunit E1)
- H1-5 (H1.5 linker histone, cluster member)
- SIRT6 (sirtuin 6)
- HDAC2 (histone deacetylase 2)
- ARID1B (AT-rich interaction domain 1B)
- RNF4 (ring finger protein 4)
- H1-2 (H1.2 linker histone, cluster member)
- ACTR6 (actin related protein 6)
